Organism: Escherichia coli K-12
Source: Gene Ontology annotations
Aspect: biological process
Evidence codes: IBA biological aspect of ancestor; IDA direct assay; IEA electronic annotation

Genes annotated directly (3):
- chpB (endoribonuclease toxin ChpB): involved in, IBA
- rph (truncated RNase PH): involved in, IBA; IEA
- mazF (endoribonuclease toxin MazF): involved in, IDA PMID:21944167; IBA

GO term: rRNA catabolic process
The chemical reactions and pathways resulting in the breakdown of rRNA, ribosomal RNA, a structural constituent of ribosomes.
Identifier: GO:0016075
Synonyms: rRNA breakdown; rRNA catabolism; rRNA degradation
Parent terms: is a RNA catabolic process; is a rRNA metabolic process
